16886892-Table2
Homo sapiens, Harmonizome dataset GeneSigDB Published Gene Signatures

Study: PMID:16886892
Link: http://genesigdb.org/genesigdb/signaturedetail.jsp?signatureId=16886892-Table2
Set type: PubMedID
Association: gene-PubMedID associations by PubMedID of publication reporting gene signature
Measurement: association by data aggregation

Genes (46):
- MLH1 (mutL homolog 1)
- MGAT2 (alpha-1,6-mannosyl-glycoprotein 2-beta-N-acetylglucosaminyltransferase)
- STAT3 (signal transducer and activator of transcription 3)
- TFPI2 (tissue factor pathway inhibitor 2)
- MSH6 (mutS homolog 6)
- CHGA (chromogranin A)
- DDB2 (damage specific DNA binding protein 2)
- SELENOP (selenoprotein P)
- MICA (MHC class I polypeptide-related sequence A)
- RAD50 (RAD50 double strand break repair protein)
- NOS1 (nitric oxide synthase 1)
- SMAD3 (SMAD family member 3)
- GET1 (guided entry of tail-anchored proteins factor 1)
- BAP1 (BRCA1 associated deubiquitinase 1)
- JUN (Jun proto-oncogene, AP-1 transcription factor subunit)
- CHGB (chromogranin B)
- EIF4G1 (eukaryotic translation initiation factor 4 gamma 1)
- TP53 (tumor protein p53)
- JAK1 (Janus kinase 1)
- PRKDC (protein kinase, DNA-activated, catalytic subunit)
- FOS (Fos proto-oncogene, AP-1 transcription factor subunit)
- BACH1 (BTB domain and CNC homolog 1)
- AR (androgen receptor)
- ADD1 (adducin 1)
- RRM2 (ribonucleotide reductase regulatory subunit M2)
- TFF1 (trefoil factor 1)
- ZNF138 (zinc finger protein 138)
- GJA4 (gap junction protein alpha 4)
- ESR1 (estrogen receptor 1)
- FANCF (FA complementation group F)
- KPNA2 (karyopherin subunit alpha 2)
- TGFA (transforming growth factor alpha)
- AHR (aryl hydrocarbon receptor)
- LDLR (low density lipoprotein receptor)
- MAP2K1 (mitogen-activated protein kinase kinase 1)
- MAPK14 (mitogen-activated protein kinase 14)
- CRB1 (crumbs cell polarity complex component 1)
- IGF1 (insulin like growth factor 1)
- FANCC (FA complementation group C)
- GJA5 (gap junction protein alpha 5)
- RDX (radixin)
- MSH2 (mutS homolog 2)
- GPX4 (glutathione peroxidase 4)
- NUP214 (nucleoporin 214)
- LIPA (lipase A, lysosomal acid type)
- VCP (valosin containing protein)
